GO term: positive regulation of lamellipodium assembly
Species: Homo sapiens
Database: Gene Ontology annotations
Description: Any process that increases the rate, frequency or extent of the formation of a lamellipodium, a thin sheetlike extension of the surface of a migrating cell.
Identifier: GO:0010592
Parent terms: is a regulation of lamellipodium assembly; is a positive regulation of plasma membrane bounded cell projection assembly; is a positive regulation of lamellipodium organization
Regulates: positively regulates lamellipodium assembly
Aspect: biological process
Evidence codes: IBA biological aspect of ancestor; IDA direct assay; IEA electronic annotation; IMP mutant phenotype; ISS sequence or structural similarity

Genes annotated directly (26):
- ABI2 (abl interactor 2): involved in, IDA PMID:21107423
- ACTR2 (actin related protein 2): involved in, IDA PMID:29058690
- ACTR3 (actin related protein 3): involved in, IDA PMID:29058690
- AKIRIN1 (akirin 1): involved in, ISS; IBA; IEA
- ARPC2 (actin related protein 2/3 complex subunit 2): involved in, IMP PMID:18560548
- AUTS2 (activator of transcription and developmental regulator AUTS2): involved in, ISS
- AVIL (advillin): involved in, IMP PMID:29058690
- BRK1 (BRICK1 subunit of SCAR/WAVE actin nucleating complex): involved in, IMP PMID:18560548; IDA PMID:21107423; IBA
- CARMIL2 (capping protein regulator and myosin 1 linker 2): involved in, IDA PMID:26466680
- CDC42 (cell division cycle 42): involved in, IMP PMID:8625410
- CFL1 (cofilin 1): involved in, IEA
- CLRN1 (clarin 1): acts upstream of or within, IDA PMID:19423712
- CYFIP1 (cytoplasmic FMR1 interacting protein 1): involved in, IDA PMID:21107423
- FSCN1 (fascin actin-bundling protein 1): involved in, IDA PMID:9571235
- HSP90AA1 (heat shock protein 90 alpha family class A member 1): involved in, IEA
- MSTN (myostatin): involved in, ISS; IEA
- NCKAP1 (NCK associated protein 1): involved in, IMP PMID:18560548; IDA PMID:21107423; ISS (occurs in vascular associated smooth muscle cell); IEA
- OCLN (occludin): involved in, ISS
- PIK3CA (phosphatidylinositol-4,5-bisphosphate 3-kinase catalytic subunit alpha): involved in, ISS
- PIK3R1 (phosphoinositide-3-kinase regulatory subunit 1): involved in, ISS; IEA
- PLCE1 (phospholipase C epsilon 1): involved in, IMP PMID:29058690
- RAC1 (Rac family small GTPase 1): acts upstream of or within, IDA PMID:15467718 | involved in, IMP (happens during neutrophil chemotaxis) PMID:19625648; IMP PMID:8625410
- RAC2 (Rac family small GTPase 2): involved in, IMP (happens during neutrophil chemotaxis) PMID:19625648; IBA; IEA
- TWF2 (twinfilin actin binding protein 2): involved in, IMP PMID:17910947
- WASF2 (WASP family member 2): involved in, IMP PMID:18560548; IMP PMID:21107423
- WNT1 (Wnt family member 1): involved in, IMP PMID:19756656
